olanzapine
Homo sapiens, DSigDB

Evidence: approved drug, ChEMBL activity

Targets (2):
- GAA (alpha glucosidase): Potency 5623.4 nM
- GFER (growth factor, augmenter of liver regeneration): AC50 369.0 nM
